Set: R4B(WBbt:0008400)
Species: Caenorhabditis elegans
Database: WormEnrichr library Anatomic Associations WormBase 2018
Set type: genes associated with an anatomical structure

Genes (28):
arl-13, arl-6, atp-2, bbs-1, bbs-2, bbs-5, bbs-8, che-13, che-2, cwp-5, eat-20, ida-1, ins-2, klp-6, ldb-1, lov-1, mab-20, mab-3, mec-6, nphp-1, nphp-4, osm-12, osm-5, osm-9, pkd-2,
sop-3, stam-1, unc-130
